Organism: Candida albicans SC5314
Source: Candida Genome Database phenotype annotations

Genes whose perturbation gives this phenotype (4):
- PPZ1 (salt homeostasis regulator): null, homozygous diploid, classical genetics PMID:39709149
- VAM6: null, homozygous diploid, classical genetics PMID:38755250
- VPS41 (Vps41p): null, homozygous diploid, classical genetics PMID:38755250
- YPT72 (Rab family GTPase): null, homozygous diploid, classical genetics PMID:38755250

Phenotype: resistance to chemicals: decreased (mTOR inhibitor)
Parent terms: is a resistance to chemicals: decreased
